# spermatogenic failure 86

Organism: Rattus norvegicus
Source: Alliance of Genome Resources disease annotations
Evidence codes: IEA electronic annotation

A spermatogenic failure characterized by acrosomal defects of the spermatozoa, resulting in oocyte activation deficiency and fertilization failure, that has material basis in homozygous or compound heterozygous mutation in the ACTL7A gene on chromosome 9q31.3.

Associated genes (1):
- Actl7a (actin-like 7a): implicated via orthology, IEA based on ACTL7A (Hsa)

Identifier: DOID:0070585
Synonyms: SPGF86
Parent terms: is a autosomal recessive disease; is a spermatogenic failure
